Organism: Caenorhabditis elegans
Source: WormEnrichr library GO Biological Process AutoRIF Predicted zscore
Set type: genes predicted for the term from their co-expression with genes already linked to it

Genes (200):
hif-1, T28D6.5, pde-3, nrx-1, kvs-3, C03H5.6, unc-103, prhg-1, acy-2, gbb-2, inx-1, ccb-1, rhgf-1, fmil-1, dgk-1, H01G02.3, egl-10, plc-1, tax-6, lgc-46, cest-19, slo-1, olrn-1, dgk-5, pitp-1,
dyn-1, pde-1, Y73F8A.5, ptp-3, kin-29, klp-4, glc-3, snt-4, seb-3, sbt-1, pll-1, unc-10, mgl-3, C26D10.6, F21D12.3, tom-1, ptl-1, DH11.5, qui-1, gar-1, pde-4, cal-4, trk-1, abts-3, nca-2,
amt-3, unc-41, npr-7, clh-2, flp-1, egl-8, frm-8, cfi-1, nep-11, nhr-1, F54G2.1, ZC581.9, unc-14, mfsd-6, ckr-2, sipa-1, dmsr-1, egl-19, ubc-17, C29H12.6, cdka-1, unc-9, kcnl-1, H11E01.3, arcp-1,
tpa-1, cmk-1, kin-1, egl-2, unc-104, rga-6, lim-9, npr-3, cha-1, acy-1, dyc-1, kin-2, twk-2, gar-2, lec-3, snt-1, nssp-60, madd-4, unc-77, jip-1, H10E21.5, nrsn-1, ncx-4, gfrl-1, unc-43,
nep-21, jnk-1, W05H12.1, F32B5.7, mgl-2, K05F1.6, aat-5, dop-5, lgc-56, clip-1, dop-1, frpr-9, nep-26, unc-7, rimb-1, F10E7.9, gbb-1, lgc-39, cho-1, npr-2, mpz-1, rgs-6, cpna-5, camt-1, unc-18,
nlp-8, unc-2, cab-1, sul-2, zfh-2, unc-80, gpcp-1, pdf-1, dop-2, F19C6.3, avr-14, gpa-7, slo-2, F54E4.3, T28D6.4, tbc-8, apt-9, bug-1, cah-6, unc-36, rab-3, T12A7.2, lev-10, tbc-16, sol-1,
twk-17, unc-79, glb-25, shl-1, sad-1, VM106R.1, tmc-1, ida-1, lad-2, unc-17, unc-58, F54C9.7, rpy-1, unc-64, lge-1, egl-21, Y54G2A.26, nssp-70, syd-1, sng-1, kcc-2, dgk-3, F28E10.1, lin-14, tag-180,
aex-3, trp-2, mec-1, ilcr-1, daf-37, unc-1, dmsr-8, ZK265.7, daf-5, unc-73, pdfr-1, unc-13, marc-5, frm-3, pghm-1, rbf-1, exp-2, glr-5, unc-25, nlp-14, jph-1, srsy-2, arrd-17, tyra-3, eat-4

Set: neuromuscular synaptic transmission (GO:0007274)
